Organism: Gallus gallus
Source: Gene Ontology annotations
Aspect: molecular function
Evidence codes: IBA biological aspect of ancestor; IEA electronic annotation

Genes annotated directly (1):
- POMK: enables, IEA; IBA

Further genes annotated to more specific terms (20):
GALK1, GALK2, GCK, GNE, HK1, HK2, HK3, HKDC1, KHK, LOC107051359, PFKFB1, PFKFB2, PFKFB3, PFKFB4, PFKL, PFKM, PFKP, Q91348, RBKS, XYLB

GO term: carbohydrate kinase activity
Catalysis of the transfer of a phosphate group, usually from ATP, to a carbohydrate substrate molecule.
Identifier: GO:0019200
Parent terms: is a kinase activity
Child terms with annotated genes: galactokinase activity (2); hexokinase activity (5); ketohexokinase activity (1); ribokinase activity (1); D-xylulokinase activity (1); phosphofructokinase activity (8); N-acylmannosamine kinase activity (1); N-acetylgalactosamine kinase activity (1); N-acetylglucosamine kinase activity (1)
